Organism: Canis lupus familiaris
Source: Gene Ontology annotations
Aspect: biological process
Evidence codes: IEA electronic annotation

Genes annotated directly (3):
- GAS6 (growth arrest specific 6): involved in, IEA
- NLRP12 (NLR family pyrin domain containing 12): involved in, IEA
- NR1H4 (nuclear receptor subfamily 1 group H member 4): involved in, IEA

Further genes annotated to more specific terms (10):
APOA1, ARRB2, CARD8, CPTP, FFAR1, FFAR4, GHRL, GLTPD2, MEFV, SERPINB1

GO term: negative regulation of interleukin-1 production
Any process that stops, prevents, or reduces the frequency, rate, or extent of interleukin-1 production.
Identifier: GO:0032692
Synonyms: down regulation of interleukin-1 production; down-regulation of interleukin-1 production; downregulation of interleukin-1 production; negative regulation of IL-1 production
Parent terms: is a negative regulation of cytokine production; is a regulation of interleukin-1 production
Regulates: negatively regulates interleukin-1 production
Child terms with annotated genes: negative regulation of interleukin-1 beta production (10)
